Organism: Xenopus laevis
Source: Alliance of Genome Resources disease annotations
Evidence codes: IEA electronic annotation

Associated genes (1):
- coq5.L (coenzyme Q5, methyltransferase L homeolog): implicated via orthology, IEA based on COQ5 (Hsa)

Disease: primary coenzyme Q10 deficiency 9
A coenzyme Q10 deficiency disease characterized by onset in the first decade of life of cerebellar ataxia associated with cerebellar atrophy that has material basis in mutation homozygous or compound heterozygous in the COQ5 gene on chromosome 12q24.31.
Identifier: DOID:0112138
Synonyms: COQ10D9
Parent terms: is a coenzyme Q10 deficiency disease; is a autosomal recessive disease
